GO term: co-SMAD binding
Species: Macaca mulatta
Database: Gene Ontology annotations
Description: Binding to a common mediator SMAD signaling protein.
Identifier: GO:0070410
Synonyms: common mediator SMAD binding; common partner SMAD binding; common-mediator SMAD binding; common-partner SMAD binding
Parent terms: is a SMAD binding
Aspect: molecular function
Evidence codes: IEA electronic annotation

Genes annotated directly: enables, IEA (9):
FOXH1 GATA4 PAX6 SMAD1 SMAD2 SMAD3 SMAD6 TRIM33 USP9X
